# Epithelial cells, Blood

Organism: Mus musculus
Source: singleCellBase
Tissue: Blood

Markers, PMID 33054971 (4):
- Mmp2 (matrix metallopeptidase 2)
- Snai1 (snail family zinc finger 1)
- Snai2 (snail family zinc finger 2)
- Vim (vimentin)

Subtypes: Epithelial mesenchymal transition
Papers: GATA6 mutations in hiPSCs inform mechanisms for maldevelopment of the heart, pancreas, and diaphragm
